GO term: centrosome
Species: Mus musculus
Database: Gene Ontology annotations
Description: A structure comprised of a core structure (in most organisms, a pair of centrioles) and peripheral material from which a microtubule-based structure, such as a spindle apparatus, is organized. Centrosomes occur close to the nucleus during interphase in many eukaryotic cells, though in animal cells it changes continually during the cell-division cycle.
Identifier: GO:0005813
Parent terms: is a microtubule organizing center
Child terms with annotated genes: pericentriolar material (25); centrosomal corona (1); spindle pole centrosome (18); centriolar satellite (147)
Aspect: cellular component
Evidence codes: IBA biological aspect of ancestor; IDA direct assay; IEA electronic annotation; IMP mutant phenotype; IPI physical interaction; ISO sequence orthology; ISS sequence or structural similarity; TAS traceable author statement

Genes annotated directly (156):
- Rilpl1: located in, IDA PMID:23264467; IEA; ISO
- Rock2: is active in, IBA | located in, IDA PMID:17015463; IEA; ISO
- Nek9: colocalizes with, IEA; ISO
- Dnai1: located in, IDA (part of colon epithelial cell) PMID:28057765
- Fbxo41: is active in, IDA PMID:26063905 | located in, IEA
- Mks1: located in, IDA (part of fibroblast) PMID:21045211; IEA; ISO
- Wdr35 (WD repeat domain 35): located in, IDA PMID:21473986; IEA
- Sdccag8: is active in, IBA | located in, IDA PMID:12559564; IEA; ISO
- Pde4dip (phosphodiesterase 4D interacting protein (myomegalin)): is active in, IBA | located in, IEA; ISO; ISS PMID:11134006
- Cabcoco1: located in, IDA PMID:26990073; IEA
- Bbs4: located in, IDA PMID:15649943; ISO; IEA
- Nin: is active in, IBA | located in, IDA (part of fibroblast) PMID:10934040; IDA (part of epithelial cell; part of embryo) PMID:19841136; IDA (part of fibroblast) PMID:8834802; IDA PMID:27565344; 3 more
- Fam110a: located in, IDA PMID:34080749; IEA; ISO
- Ift38 (intraflagellar transport 38): located in, IDA PMID:19253336
- Map7d2: located in, IDA PMID:35470240; IEA; ISO
- Ift88: located in, IDA PMID:19253336; IDA (part of fibroblast) PMID:25564561; IEA; ISO
- Spatc1: is active in, IBA | located in, IDA (part of primary spermatocyte; part of testis) PMID:15280373; IDA (part of sperm) PMID:20542897; IEA; ISO PMID:20542897
- Khdc3: located in, IDA PMID:25936915; IEA
- Cep97: is active in, IBA; ISO | located in, IDA PMID:30375385; IEA; ISO
- Ift46: located in, IDA PMID:19253336
- Poc1a (POC1 centriolar protein A): located in, IDA (part of spermatid) PMID:26496357; IDA (part of spermatozoon) PMID:26496357; IEA; ISO
- Nup93 (nucleoporin 93): located in, IDA PMID:30279523
- Rttn: located in, IEA; ISS; ISO
- Atp6v0d1: colocalizes with, ISS; IEA; ISO
- Pde4d: located in, IDA PMID:18983980; IEA; ISO
- Nek1: located in, IDA PMID:16267153; IEA; ISO
- Snx10: colocalizes with, ISS; IEA; ISO | located in, IEA
- Dcaf1: is active in, ISS; IEA; ISO | located in, IEA
- Iqcb1: is active in, ISO | located in, IEA; ISO
- Atp6v1d: colocalizes with, ISS; IEA; ISO | located in, IEA
- Nme7: is active in, IBA | located in, IDA PMID:21289087; IDA PMID:39824631; IEA; ISO
- Ndc80: is active in, IDA PMID:18940925; IEA | located in, IEA; ISO
- Ift52 (intraflagellar transport 52): located in, IDA PMID:19253336
- Kiz: is active in, IBA | located in, IEA; ISS; ISO
- Cetn1: is active in, IBA | located in, IDA PMID:12840069; IEA; ISO; ISO PMID:18331714
- Marcks: located in, IDA (part of oocyte) PMID:15766745
- Cdk5rap2: located in, IDA PMID:17920017; IDA PMID:20471352; IDA PMID:20627074; IDA (part of fibroblast) PMID:22179047; 4 more
- Npm1: is active in, IBA | located in, IDA (part of fibroblast; part of skin) PMID:16297385; ISS; IEA; ISO
- Cep152: is active in, IBA | located in, IDA (part of neural stem cell; part of cerebral cortex) PMID:26158450; ISS; IEA; ISO
- Usp33: located in, ISS; IEA; ISO | part of, IEA
- Ercc6l2: colocalizes with, ISO | located in, IEA
- Ranbp1: located in, IDA PMID:12840069
- Dync2i1: colocalizes with, IEA | located in, ISS; IEA; ISO
- Cep290: colocalizes with, ISO | located in, IDA PMID:16632484; IDA PMID:29487109; ISS; IEA; 1 more | part of, IDA PMID:21565611
- Ssna1: is active in, IBA | located in, IDA PMID:21289087; IEA; ISO
- Ctnnb1: located in, IDA PMID:20300119; IEA; ISO
- Ttc12: is active in, IBA | located in, IEA; ISO PMID:23300604
- Tubg2: is active in, IBA | located in, IDA PMID:17908927; IEA
- Cetn2: is active in, IBA | located in, IDA PMID:17920017; IDA PMID:18207742; IEA; ISO
- Jtb: colocalizes with, ISS; IBA; IEA; ISO | located in, IEA
- Ccdc42: located in, IDA PMID:31475146; IEA
- Cfap58: located in, IDA PMID:31904090; IEA
- Ccdc178: located in, IDA PMID:39157459; IEA
- Aurka: is active in, IBA | located in, IDA PMID:9245792; ISO; IEA
- Pafah1b1: is active in, IBA | located in, IDA PMID:11163259; IDA PMID:11163260; IEA; ISO
- Skp1: part of, IDA PMID:10485847
- Tubg1: is active in, IBA | located in, IDA (part of epithelial cell) PMID:15958512; IDA PMID:17908927; IDA PMID:18239929; IDA PMID:18331714; 5 more
- Cdc20: located in, IDA PMID:34298015; IEA; ISO
- Bbs7: located in, IDA PMID:22302990; ISO
- Ift74 (intraflagellar transport 74): located in, IDA PMID:19253336
- Pfdn1: is active in, IDA PMID:26655467; IPI with UniProtKB:Q6P6L0 PMID:26655467
- Ift56: located in, IDA PMID:19253336
- Ift20: is active in, IBA | located in, IDA PMID:19253336; IDA (part of embryonic stem cell) PMID:19654211; ISO; IEA
- Dynlt2b: colocalizes with, IEA
- Cep95: located in, IEA; ISS; ISO
- Macroh2a1: located in, TAS PMID:12082075
- Ccp110: is active in, IBA; ISO | located in, IDA PMID:30375385; IEA; ISO; ISO PMID:22684256
- Pcna: located in, IEA; ISO PMID:18331714
- Txndc9: located in, IDA PMID:15009089; IEA
- Ypel5: colocalizes with, ISS | located in, IEA
- Trim69: is active in, IEA; ISO | located in, IEA
- Camsap3 (calmodulin regulated spectrin-associated protein family, member 3): colocalizes with, IEA; ISO
- Cep192: located in, IDA PMID:18207742; IEA; ISO; ISO PMID:18207742
- Akap9: is active in, IBA | located in, IDA (part of retinal cell; part of retina) PMID:22031837; IEA; ISO; ISO PMID:20096683
- Hook3: is active in, IBA | located in, IDA PMID:20152126; IDA (part of extraembryonic component) PMID:20152126; IDA (part of brain ventricular layer) PMID:20152126
- Usp9x: is active in, ISO
- Pcm1: colocalizes with, IDA PMID:12571289; ISO | located in, IDA PMID:20152126; IEA; ISO; ISO PMID:24421332
- Ccdc141: located in, IDA PMID:20956536; IEA | part of, IMP PMID:34298015
- Akna (AT-hook transcription factor): is active in, IBA | located in, IDA PMID:30787442; IEA; ISO
- Mphosph9: located in, IDA PMID:30375385; IEA; ISO
- Zfp365: located in, IEA; ISO; ISO PMID:16617106 | part of, IEA
- Ift25: is active in, IBA | located in, IDA PMID:19253336
- Katna1: located in, IDA (part of brain) PMID:16203747; IEA
- Rab8a: located in, ISS; IEA; ISO; ISO PMID:24421332
- Brsk1: is active in, IBA | located in, IDA PMID:19648910; IEA
- Orc2 (origin recognition complex, subunit 2): located in, ISO | part of, IEA
- Map7d1: located in, IDA PMID:35470240; IEA
- Dnajb3: located in, IDA (part of germ cell of testis) PMID:11466217; IDA (part of epididymis) PMID:11466217
- Sac3d1: is active in, IBA | located in, IDA PMID:15322101; IEA
- Cep126: is active in, IBA | located in, IEA; ISS; ISO
- Brca1: located in, TAS PMID:10855792
- Cenpf: located in, IDA (part of fibroblast) PMID:25564561
- Sgo1: located in, ISS; IEA; ISO; ISO PMID:18331714
- Cep78: is active in, IBA; ISO | located in, ISO; IEA
- Ndn: located in, IDA PMID:15649943
- Bccip (BRCA2 and CDKN1A interacting protein): located in, IDA PMID:28394342; IEA; ISO
- Bbs1: is active in, IBA | located in, IDA (part of primary neuron (sensu Teleostei)) PMID:21471969; IEA; ISO
- Slf1: located in, IDA PMID:15632077; IEA
- Ift81: located in, IDA PMID:19253336
- Saxo6: located in, IDA (part of fibroblast) PMID:23300604; IEA; ISO
- Cep120: is active in, IBA | located in, IDA PMID:17920017; IEA; ISO
- Kif3b (kinesin family member 3B): located in, IDA PMID:19253336; IDA (part of fibroblast) PMID:25564561
- Mtus2: colocalizes with, ISS; IEA; ISO
- Uxt (ubiquitously expressed prefoldin like chaperone): located in, IEA; ISO; ISS PMID:10087202
- Ift54: located in, IDA PMID:19253336
- Fez1: located in, IDA PMID:15649943; IEA
- Sass6: is active in, IBA | located in, ISS; IEA; ISO; ISO PMID:22349705
- Axin2: located in, IDA PMID:20300119; ISO
- Gle1: located in, ISO | part of, IEA
- Filip1l: is active in, IPI with UniProtKB:Q9CWM4 PMID:26655467
- Phf1: colocalizes with, ISO | located in, IEA
- Cfap144: located in, IDA PMID:30279523
- Prkar1a: located in, IDA (part of spermatid) PMID:30026308
- Stil: located in, ISO; ISO PMID:22349705
- Rab11a: colocalizes with, IEA; ISO | located in, ISS; ISO
- Ccnf: is active in, ISO | located in, IEA; ISO
- Cdh23: located in, IDA (part of auditory hair cell; part of cochlea) PMID:15882574
- Spatc1l: is active in, IBA | located in, IDA (part of Sertoli cell) PMID:30026308; IDA (part of spermatid) PMID:30026308
- Ift70a1: located in, IDA PMID:19253336
- Plk1: is active in, IBA; ISO | located in, ISS; IEA; ISO
- Pcnt: located in, IDA PMID:11555636; IDA (part of primary spermatocyte; part of testis) PMID:15280373; IDA PMID:17920017; IDA (part of interneuron; part of brain) PMID:20096683; 8 more
- Ift80: is active in, IBA | located in, IDA PMID:19253336
- Fbxl7: located in, IDA PMID:22306998; IEA
- Ift57: located in, IDA PMID:19253336
- Procr: located in, IDA PMID:8449997
- Spag6l: is active in, IDA (part of T cell) PMID:27169488; IDA (part of B cell) PMID:27169488
- Abraxas2: colocalizes with, ISS; ISO
- Rilpl2: located in, IDA PMID:23264467; IEA
- Bicdl1: located in, IDA PMID:20360680; IEA
- Ift27: located in, IDA PMID:19253336
- Rpgrip1l: located in, IEA; ISO; ISO PMID:17558409
- Cep57: is active in, IBA | located in, IDA PMID:18294141; IEA; ISO
- Nedd1: is active in, IBA | located in, IDA (part of cochlea) PMID:18239929; IEA; ISO; ISO PMID:18207742
- Ift22: located in, IDA PMID:19253336
- Odf2: is active in, IBA | located in, IDA PMID:23386061; IDA PMID:31904090; IEA; ISO
- Hap1: part of, IDA PMID:21985783
- Disc1: is active in, IBA | located in, IDA PMID:18983980; IMP PMID:20956536; IEA; ISO
- Rgs14 (regulator of G-protein signaling 14): located in, IDA PMID:15520006; IDA PMID:15525537; IEA; ISO
- Cep63: is active in, IBA; ISO | located in, IDA (part of neural stem cell; part of cerebral cortex) PMID:26158450; ISS; IEA; ISO
- Ppp1r42: located in, IDA PMID:19886865; IEA
- Nde1: is active in, IBA | located in, IDA PMID:11163258; IDA PMID:15473967; IEA; ISO
- Atm: located in, IDA PMID:25936915; IEA
- Katnb1: located in, IDA (part of brain) PMID:16203747; IEA
- Camsap2: colocalizes with, IEA; ISO
- Enkd1: located in, IDA PMID:35301795; IEA; ISO
- Ndel1: is active in, IBA | located in, IDA PMID:11163259; IDA PMID:11163260; IDA PMID:16203747; IDA (part of fibroblast) PMID:17060449; 4 more
- Cspp1: is active in, IBA | located in, IEA; ISS; ISO
- Ttc28 (tetratricopeptide repeat domain 28): located in, IEA; ISO PMID:23036704
- Cep350: is active in, ISS; ISO | located in, IEA; ISO
- Pde4b: located in, IDA PMID:18983980
- Cep131: colocalizes with, ISO | located in, ISS; IEA; ISO
- 2700049A03Rik: is active in, IBA | located in, IDA PMID:24421332; ISS; IEA; ISO; 1 more
- Nek2: is active in, IBA; ISO | located in, ISS; IEA; ISO
- Tacc3: is active in, IBA | located in, IDA PMID:11847113; TAS PMID:15207008; IDA PMID:17920017; IEA
- Als2: is active in, IBA | located in, IDA PMID:16085057; ISO; IEA
- Washc1: located in, IDA PMID:20308062

Genes annotated directly: located in, ISS; IEA; ISO (96):
Dnm2, Kif13a, Aunip, Tbcd, Rpgr, Ccdc8, Cenatac, Tbc1d31, Kat2a, Plk4, Hsf1, Ppp1r12a, Ppp1r35, Rita1, Brca2, Kif20b, Ccdc81, Mark4, Dzank1, Dclre1b, Nckap5l, Ccdc57, Cdk6, Chek1, Rab11fip3,
Cul3, Dync2i2, Hspa1a, Git1, Ccdc85b, Cep72, Dctn1, Sirt2, Ska1, Tapt1, Dtl, Ccsap, Proser3, B9d1, Tent5c, Cib1, Kat2b, Rtraf, Usp50, Ska3, Tchp, Hspa1b, Cdc25b, Dync2li1, Ccnb1,
Arl3, Gen1, Rad51d, Kif24, Limk2, Arl2, Kifc3, Tesk1, Usp20, Cdkl5, Eef1akmt3, Ccdc66, Klhl22, Gnai1, Cep68, Rrp7a, Cep112, Gnai2, Mak, Pard6a, Ccdc61, Cep89, Bcl2l1, Cdk1, Ddx11,
Plekha7, Ccdc22, Hnrnpu, Nfs1, Ctdp1, Exoc4, Cyld, Poc5, Cadps2, Etl4, Gnai3, Mastl, Cdk5rap3, H2ax, Rad18, Cul7, Trp53, Alpk1, Atf5, Flcn, Mcrs1

Genes annotated directly: located in, ISO (121):
- Ttll5 (tubulin tyrosine ligase-like family, member 5)
- Mme (membrane metallo endopeptidase)
- Plag1 (pleiomorphic adenoma gene 1)
- Dennd1c (DENN domain containing 1C)
- Ankrd45 (ankyrin repeat domain 45)
- Cdkl2 (cyclin dependent kinase like 2)
- Rlbp1 (retinaldehyde binding protein 1)
- E2f1 (E2F transcription factor 1)
- Steep1 (STING1 ER exit protein 1)
- Cdkn1b (cyclin dependent kinase inhibitor 1B)
- Tgif2 (TGFB-induced factor homeobox 2)
- Haus6 (HAUS augmin-like complex, subunit 6)
- Pkn2 (protein kinase N2)
- Il1rn (interleukin 1 receptor antagonist)
- Fam161a (family with sequence similarity 161, member A)
- Actr8 (ARP8 actin-related protein 8)
- Rab23 (RAB23, member RAS oncogene family)
- Sppl2b (signal peptide peptidase like 2B)
- Aaas (achalasia, adrenocortical insufficiency, alacrimia)
- Ola1 (Obg-like ATPase 1)
- Id1 (inhibitor of DNA binding 1, HLH protein)
- Ccdc14 (coiled-coil domain containing 14)
- Rabl6 (RAB, member RAS oncogene family-like 6)
- Nubp1 (nucleotide binding protein 1)
- Ric8b (RIC8 guanine nucleotide exchange factor B)
- Gpsm2 (G-protein signalling modulator 2 (AGS3-like, C. elegans))
- Ssx2ip (SSX family member 2 interacting protein)
- Hmbox1 (homeobox containing 1)
- Leo1 (Leo1, Paf1/RNA polymerase II complex component)
- Smad7 (SMAD family member 7)
- Creb1 (cAMP responsive element binding protein 1)
- Tmem67 (transmembrane protein 67)
- Ak6 (adenylate kinase 6)
- Dis3l (DIS3 like exosome 3'-5' exoribonuclease)
- Jade1 (jade family PHD finger 1)
- Hipk1 (homeodomain interacting protein kinase 1)
- Slc8a3 (solute carrier family 8 (sodium/calcium exchanger), member 3)
- Kif23 (kinesin family member 23)
- Psma1 (proteasome subunit alpha 1)
- Apobr (apolipoprotein B receptor)
- Psen2 (presenilin 2)
- Naa11 (N(alpha)-acetyltransferase 11, NatA catalytic subunit)
- Ctsc (cathepsin C)
- Sorbs1 (sorbin and SH3 domain containing 1)
- Txnl4a (thioredoxin-like 4A)
- Nlrc5 (NLR family, CARD domain containing 5)
- Smad4 (SMAD family member 4)
- Gpaa1 (GPI anchor attachment protein 1)
- Fcmr (Fc fragment of IgM receptor)
- Nfe2l2 (nuclear factor, erythroid derived 2, like 2)
- Rabl2 (RAB, member RAS oncogene family-like 2)
- Kif3a (kinesin family member 3A)
- Pqbp1 (polyglutamine binding protein 1)
- Rragd (Ras-related GTP binding D)
- Ivl (involucrin)
- Anks1b (ankyrin repeat and sterile alpha motif domain containing 1B)
- Bcas2 (BCAS2 pre-mRNA processing factor)
- Prpf6 (pre-mRNA splicing factor 6)
- Eps8l2 (EPS8-like 2)
- Ccne1 (cyclin E1)
- Dyrk1a (dual-specificity tyrosine phosphorylation regulated kinase 1a)
- Cip2a (cell proliferation regulating inhibitor of protein phosphatase 2A)
- Hnmt (histamine N-methyltransferase)
- Stx1b (syntaxin 1B)
- Dpf2 (double PHD fingers 2)
- Vps37a (vacuolar protein sorting 37A)
- Ctnnbl1 (catenin, beta like 1)
- Sema4d (sema domain, immunoglobulin domain (Ig), transmembrane domain (TM) and short cytoplasmic domain, (semaphorin) 4D)
- Slc18a2 (solute carrier family 18 (vesicular monoamine), member 2)
- Itsn2 (intersectin 2)
- Bud31 (BUD31 homolog)
- Ruvbl2 (RuvB-like AAA ATPase 2)
- Ankrd7 (ankyrin repeat domain 7)
- Cfap298 (cilia and flagella associate protien 298)
- Ankrd26 (ankyrin repeat domain 26)
- 4933427D14Rik (RIKEN cDNA 4933427D14 gene)
- Mamld1 (mastermind-like domain containing 1)
- Tcea2 (transcription elongation factor A (SII), 2)
- Prkcb (protein kinase C, beta)
- Nit2 (nitrilase family, member 2)
- Hormad2 (HORMA domain containing 2)
- Stk11 (serine/threonine kinase 11)
- Plekhg6 (pleckstrin homology and RhoGEF domain containing G6)
- Snap29 (synaptosomal-associated protein 29)
- Drd4 (dopamine receptor D4)
- Wdr90 (WD repeat domain 90)
- Atf3 (activating transcription factor 3)
- Grb2 (growth factor receptor bound protein 2)
- Ints6l (integrator complex subunit 6 like)
- Dnaaf4 (dynein axonemal assembly factor 4)
- Iqsec1 (IQ motif and Sec7 domain 1)
- Kmt5b (lysine methyltransferase 5B)
- Cdc45 (cell division cycle 45)
- Nme1 (NME/NM23 nucleoside diphosphate kinase 1)
- Mfap1b (microfibrillar-associated protein 1B)
- Serinc5 (serine incorporator 5)
- Tsen2 (tRNA splicing endonuclease subunit 2)
- Sfr1 (SWI5 dependent recombination repair 1)
- Hoxb4 (homeobox B4)
- Psmb5 (proteasome (prosome, macropain) subunit, beta type 5)
- Mapkapk2 (MAP kinase-activated protein kinase 2)
- Clip1 (CAP-GLY domain containing linker protein 1)
- Ilrun (inflammation and lipid regulator with UBA-like and NBR1-like domains)
- Mdh1 (malate dehydrogenase 1, NAD (soluble))
- Azin1 (antizyme inhibitor 1)
- Caprin2 (caprin family member 2)
- Tek (TEK receptor tyrosine kinase)
- Hk2 (hexokinase 2)
- Mfap1a (microfibrillar-associated protein 1A)
- Cpeb1 (cytoplasmic polyadenylation element binding protein 1)
- Unc5cl (unc-5 family C-terminal like)
- Rab6a (RAB6A, member RAS oncogene family)
- Prkar2a (protein kinase, cAMP dependent regulatory, type II alpha)
- Dcaf13 (DDB1 and CUL4 associated factor 13)
- Capn7 (calpain 7)
- Hyls1 (HYLS1, centriolar and ciliogenesis associated)
- Bicd1 (BICD cargo adaptor 1)
- Rapsn (receptor-associated protein of the synapse)
- Eya3 (EYA transcriptional coactivator and phosphatase 3)
- Chodl (chondrolectin)
- Apex1 (apurinic/apyrimidinic endonuclease 1)

Genes annotated directly: located in, ISO; IEA (11):
Cep55, Cct5, Cct4, Aspm, Cdc16, Tcp1, Cdc27, Ski, Cct8, Usp2, Cntrl

Genes annotated directly: located in, ISS; ISO (6):
- Ahi1 (Abelson helper integration site 1)
- Apc (APC, WNT signaling pathway regulator)
- Arhgef7 (Rho guanine nucleotide exchange factor)
- Ddx3x (DEAD box helicase 3, X-linked)
- Haspin (histone H3 associated protein kinase)
- Obsl1 (obscurin-like 1)

Genes annotated directly: located in, IEA; ISO (121):
Ccdc13, Hmmr, Neurod4, Mecp2, Ppp2r5a, Cep76, Prkar2b, Haus7, Pdcd6ip, Ist1, Tedc1, Actr1b, Prkaca, Hdac6, Cdip1, Arl2bp, Clasp1, Map1s, B9d2, Psen1, Rabep2, C2cd3, Ilk, Mkks, Efhc1,
Rap1gap2, Wrn, Ift140, Pibf1, Vps4b, Sncg, Mib1, Haus3, Cep170, Cep162, Gli2, Bod1, Prkacb, Keg1, Vps4a, Tubgcp5, Haus1, Csnk1d, Tedc2, Spast, Ppp4r3b, Cep70, Dync1i2, Tpgs1, Kifap3,
Dctn3, Dctn4, Ttc8, Dynll2, Cdk2, Traf5, Uvrag, Sclt1, Pcgf5, Tubgcp4, Klhl21, Birc7, Lzts2, Tex12, Pja2, Erc1, Stox1, Slain2, Bicd2, Poc1b, Fsd1, Dhx9, Chd4, Wdr62, Pclaf,
Mvb12a, Rab3ip, Tubgcp6, Nup62, Rgcc, Bloc1s2, Twsg1, Dzip1, Slc16a1, Tubgcp3, Polr3h, Rab34, Dync1h1, Tubgcp2, Cetn3, Nphp4, Ndrg1, Ccdc146, Chd3, Cep128, Rmdn1, Pkhd1, Csnk1a1, Fbf1, Tube1,
Slc1a4, Myo18b, Haus4, Clic4, Ckap2, Mapre1, Dynll1, Nudt21, Dcaf12, Dctn5, Ttc39a, Katnal1, Ecpas, Gsk3b, Crmp1, Fbxo31, Actr1a, Dctn6, Cby1, Cep41, Ccnb2

Genes annotated directly: is active in, IBA | located in, IEA; ISO (35):
- Arhgef10 (Rho guanine nucleotide exchange factor 10)
- Brsk2 (BR serine/threonine kinase 2)
- Calm1 (calmodulin 1)
- Calm2 (calmodulin 2)
- Calm3 (calmodulin 3)
- Ccdc28b (coiled coil domain containing 28B)
- Ccdc77 (coiled-coil domain containing 77)
- Ccdc88a (coiled coil domain containing 88A)
- Ccdc88b (coiled-coil domain containing 88B)
- Ccdc92 (coiled-coil domain containing 92)
- Cdc14a (CDC14 cell division cycle 14A)
- Cep135 (centrosomal protein 135)
- Cep19 (centrosomal protein 19)
- Cep20 (centrosomal protein 20)
- Cep250 (centrosomal protein 250)
- Cep43 (centrosomal protein 43)
- Ckap2l (cytoskeleton associated protein 2-like)
- Ckap5 (cytoskeleton associated protein 5)
- Cntln (centlein, centrosomal protein)
- Cntrob (centrobin, centrosomal BRCA2 interacting protein)
- D7Ertd443e (DNA segment, Chr 7, ERATO Doi 443, expressed)
- Dctn2 (dynactin 2)
- Dynlrb1 (dynein light chain roadblock-type 1)
- Espl1 (extra spindle pole bodies 1, separase)
- Haus5 (HAUS augmin-like complex, subunit 5)
- Haus8 (4HAUS augmin-like complex, subunit 8)
- Hook2 (hook microtubule tethering protein 2)
- Kif2a (kinesin family member 2A)
- Lrrc45 (leucine rich repeat containing 45)
- Map3k11 (mitogen-activated protein kinase kinase kinase 11)
- Ninl (ninein-like)
- Ppp2r3c (protein phosphatase 2, regulatory subunit B'', gamma)
- Spice1 (spindle and centriole associated protein 1)
- Tubd1 (tubulin, delta 1)
- Wrap73 (WD repeat containing, antisense to Trp73)

Genes annotated directly: colocalizes with, IEA; ISO | located in, IEA (8):
- Nek6 (NIMA (never in mitosis gene a)-related expressed kinase 6)
- Relb (Relb proto-oncogene, NFKB subunit)
- Rbbp6 (retinoblastoma binding protein 6, ubiquitin ligase)
- Cdc42 (cell division cycle 42)
- Trip4 (thyroid hormone receptor interactor 4)
- Cirsr (corepressor of RBPJ and splicing regulator)
- Atf4 (activating transcription factor 4)
- Rps7 (ribosomal protein S7)

Genes annotated directly: located in, IEA (81):
Ajuba, Arfgef2, BC048507, Birc6, Camk2b, Ccdc124, Ccdc187, Cep104, Cfap184, Clasp2, Clic5, Dapk3, Diaph1, Dyrk3, Eif3a, Evi5, Fam110b, Fam110c, Fbxl13, Fign, Flii, Fry, Irag2, Kif15, Kif18a,
Kifc1, Kifc5b, Kmt2e, Lats1, Lats2, Lrwd1, Mad1l1, Magi2, Map2k1, Mapk1, Mcph1, Mllt11, Neil1, Nek7, Nek8, Nr3c1, Nsfl1c, Nubp2, Nudcd2, Odf1, Pak1, Parp3, Ppp4c, Ppp4r2, Ppp4r3a,
Pskh1, Ptk2, Ptpn20, Rabgap1, Rabl3, Rad51, Rassf1, Rassf10, Rassf7, Rnf19a, Ruvbl1, Scyl1, Septin1, Ska2, Slmap, Spag5, Spdl1, Spout1, Tacc2, Tbccd1, Tmub1, Tnks, Topbp1, Triobp, Tsg101,
Ttc23l, Ttll12, Ubxn2b, Ubxn6, Ush1g, Yes1

Genes annotated directly: is active in, IBA (14):
- Hook1 (hook microtubule tethering protein 1)
- Dynlrb2 (dynein light chain roadblock-type 2)
- Calml3 (calmodulin-like 3)
- Ccdc88c (coiled-coil domain containing 88C)
- Cetn4 (centrin 4)
- Crocc2 (ciliary rootlet coiled-coil, rootletin family member 2)
- Aurkc (aurora kinase C)
- Kif2c (kinesin family member 2C)
- Gpatch11 (G patch domain containing 11)
- Aurkb (aurora kinase B)
- Plk5 (polo like kinase 5)
- Cdc14b (CDC14 cell division cycle 14B)
- Cep83 (centrosomal protein 83)
- Cep295nl (CEP295 N-terminal like)

Genes annotated directly: is active in, IBA | located in, ISS; IEA; ISO (25):
Ccdc116, Ccdc15, Ccdc38, Cep295, Cep44, Cep85, Cfap96, Crocc, Entr1, Haus2, Hepacam2, Luzp1, Map10, Mplkip, Mzt1, Mzt2, Numa1, Odf2l, Plk2, Plk3, Spmip4, Unc119, Xrcc2, Zfyve19, Zfyve26

Genes annotated directly: is active in, IBA | located in, ISO; IEA (5):
- Alms1 (ALMS1, centrosome and basal body associated)
- Cpap (centrosome assembly and centriole elongation protein)
- Dync1li1 (dynein cytoplasmic 1 light intermediate chain 1)
- Dync1li2 (dynein, cytoplasmic 1 light intermediate chain 2)
- Ofd1 (OFD1, centriole and centriolar satellite protein)

Genes annotated directly: is active in, IBA | located in, IEA (4):
- Cep57l1 (centrosomal protein 57-like 1)
- Cep85l (centrosomal protein 85-like)
- Kif2b (kinesin family member 2B)
- Tacc1 (transforming, acidic coiled-coil containing protein 1)

Genes annotated directly: is active in, IEA; ISO (4):
Dtx4, Marchf7, Stk3, Trim32

Genes annotated directly: is active in, IBA | located in, ISO (4):
Lrrcc1, Fbxw11, Mplkipl1, Cep164

Shown not to apply (2):
- Ranbp9 (RAN binding protein 9): located in, ISO PMID:11470507
- Cc2d1a (coiled-coil and C2 domain containing 1A): located in, IDA PMID:26720614

Further genes annotated to more specific terms (95):
- Ift43 (intraflagellar transport 43)
- Mpp1 (membrane protein, palmitoylated)
- Cd86 (CD86 antigen)
- Asap1 (ArfGAP with SH3 domain, ankyrin repeat and PH domain1)
- Micall1 (microtubule associated monooxygenase, calponin and LIM domain containing -like 1)
- Cyth4 (cytohesin 4)
- Rpp25 (ribonuclease P/MRP 25 subunit)
- Frmd8 (FERM domain containing 8)
- Flot1 (flotillin 1)
- Prkcq (protein kinase C, theta)
- Dbh (dopamine beta hydroxylase)
- Lck (lck proto-oncogene, Src family tyrosine kinase)
- Ccdc112 (coiled-coil domain containing 112)
- Myof (myoferlin)
- Agtpbp1 (ATP/GTP binding protein 1)
- Klhl12 (kelch-like 12)
- Ptpn23 (protein tyrosine phosphatase, non-receptor type 23)
- G6pdx (glucose-6-phosphate dehydrogenase X-linked)
- Rac1 (Rac family small GTPase 1)
- Ythdf2 (YTH N6-methyladenosine RNA binding protein 2)
- G6pd2 (glucose-6-phosphate dehydrogenase 2)
- Lrif1 (ligand dependent nuclear receptor interacting factor 1)
- Ccno (cyclin O)
- Ocrl (OCRL, inositol polyphosphate-5-phosphatase)
- Cstpp1 (centriolar satellite-associated tubulin polyglutamylase complex regulator 1)
- Harbi1 (harbinger transposase derived 1)
- Itgb1bp1 (integrin beta 1 binding protein 1)
- Ddhd2 (DDHD domain containing 2)
- Rbm39 (RNA binding motif protein 39)
- Rrm1 (ribonucleotide reductase M1)
- Zbed6 (zinc finger, BED type containing 6)
- Fnip2 (folliculin interacting protein 2)
- Nlrc3 (NLR family, CARD domain containing 3)
- Tap1 (transporter 1, ATP-binding cassette, sub-family B (MDR/TAP))
- Aldob (aldolase B, fructose-bisphosphate)
- Trat1 (T cell receptor associated transmembrane adaptor 1)
- Exoc7 (exocyst complex component 7)
- Naa40 (N(alpha)-acetyltransferase 40, NatD catalytic subunit)
- Rab11fip5 (RAB11 family interacting protein 5 (class I))
- Podxl (podocalyxin-like)
- Tnks2 (tankyrase, TRF1-interacting ankyrin-related ADP-ribose polymerase 2)
- Ak5 (adenylate kinase 5)
- Mdm2 (MDM2 proto-oncogene)
- Pik3r5 (phosphoinositide-3-kinase regulatory subunit 5)
- Kif5b (kinesin family member 5B)
- Gprc5c (G protein-coupled receptor, family C, group 5, member C)
- Tln1 (talin 1)
- Keap1 (kelch-like ECH-associated protein 1)
- Tpgs2 (tubulin polyglutamylase complex subunit 2)
- Bbs2 (Bardet-Biedl syndrome 2)
- Cltc (clathrin heavy chain)
- Spag9 (sperm associated antigen 9)
- Kirrel2 (kirre like nephrin family adhesion molecule 2)
- Bbs5 (Bardet-Biedl syndrome 5)
- Patj (PATJ, crumbs cell polarity complex component)
- Nr0b1 (nuclear receptor subfamily 0, group B, member 1)
- Tiam1 (T cell lymphoma invasion and metastasis 1)
- Pacsin2 (protein kinase C and casein kinase substrate in neurons 2)
- Dlgap5 (DLG associated protein 5)
- Cdc42bpg (CDC42 binding protein kinase gamma)
- Ncapd2 (non-SMC condensin I complex, subunit D2)
- Pax2 (paired box 2)
- Sntb2 (syntrophin, basic 2)
- Dysf (dysferlin)
- Cd2ap (CD2-associated protein)
- Trappc14 (trafficking protein particle complex 14)
- Knstrn (kinetochore-localized astrin/SPAG5 binding)
- Katnip (katanin interacting protein)
- Gpr174 (G protein-coupled receptor 174)
- Emd (emerin)
- Tex9 (testis expressed gene 9)
- Tmem201 (transmembrane protein 201)
- Lrrc49 (leucine rich repeat containing 49)
- Bbs9 (Bardet-Biedl syndrome 9)
- Cfap53 (cilia and flagella associated protein 53)
- Krt18 (keratin 18)
- Misp (mitotic spindle positioning)
- Taf1d (TATA-box binding protein associated factor, RNA polymerase I, D)
- Tmem63a (transmembrane protein 63a)
- Bnip2 (BCL2/adenovirus E1B interacting protein 2)
- Mid1 (midline 1)
- Zmynd10 (zinc finger, MYND domain containing 10)
- Pdia6 (protein disulfide isomerase associated 6)
- Wdr13 (WD repeat domain 13)
- Cfap263 (cilia and flagella associated protein 263)
- Ccdc18 (coiled-coil domain containing 18)
- Cenpu (centromere protein U)
- Pxk (PX domain containing serine/threonine kinase)
- Ubn1 (ubinuclein 1)
- Fam184a (family with sequence similarity 184, member A)
- C2cd5 (C2 calcium-dependent domain containing 5)
- Lhcgr (luteinizing hormone/choriogonadotropin receptor)
- Braf (B-Raf proto-oncogene, serine/threonine kinase)
- Kansl1 (KAT8 regulatory NSL complex subunit 1)
- Slc1a5 (solute carrier family 1 (neutral amino acid transporter), member 5)
